Organism: Drosophila melanogaster
Source: FlyEnrichr library GO Biological Process GeneRIF
Set type: genes linked to the term through PubMed papers that mention both

Genes (12):
- aop (anterior open)
- Atg9 (Autophagy-related 9)
- awd (abnormal wing discs)
- dome (domeless)
- flfl (falafel)
- Mkp3 (Mitogen-activated protein kinase phosphatase 3)
- Ptp61F (Protein tyrosine phosphatase 61F)
- puc (puckered)
- Pvr (PDGF- and VEGF-receptor related)
- shi (shibire)
- tay (tay bridge)
- Traf6 (TNF-receptor-associated factor 6)

Gene list: negative regulation of MAPK cascade (GO:0043409)
